# The NLRP1 inflammasome

Organism: Rattus norvegicus
Source: Reactome, Enrichment Map gene sets
Note: members projected from human orthologs

Genes (2):
Bcl2l1, Nlrp1a

Identifier: R-RNO-844455.1
